xanthinuria pathway
Homo sapiens, Rat Genome Database Pathway Ontology annotations

Xanthinuria is a rare genetic disorder due to alterations in the purine metabolic pathway causing accumulation of xanthine and resulting in a range of symptoms. There are two types of disorders with similar clinical manifestations.

Identifier: PW:0001590
Synonyms: xanthine dehydrogenase deficiency pathway; xanthinuria disease pathway
Parent terms: is a inborn error of purine-pyrimidine metabolism pathway
Child terms with annotated genes: xanthinuria  type I pathway (37); xanthinuria type II pathway (37)
Evidence codes: EXP inferred from experiment

Genes annotated directly: EXP from SMPDB (37):
- HPRT1 (hypoxanthine phosphoribosyltransferase 1)
- GMPR (guanosine monophosphate reductase)
- NUDT2 (nudix hydrolase 2)
- APRT (adenine phosphoribosyltransferase)
- DGUOK (deoxyguanosine kinase)
- NME6 (NME/NM23 nucleoside diphosphate kinase 6)
- GMPS (guanosine monophosphate synthase)
- ADSL (adenylosuccinate lyase)
- GUCY1A2 (guanylate cyclase 1 soluble subunit alpha 2)
- GDA (guanine deaminase)
- ATIC (5-aminoimidazole-4-carboxamide ribonucleotide formyltransferase/IMP cyclohydrolase)
- AK1 (adenylate kinase 1)
- AMPD1 (adenosine monophosphate deaminase 1)
- NT5C2 (5'-nucleotidase, cytosolic II)
- PDE10A (phosphodiesterase 10A)
- GUCY1B1 (guanylate cyclase 1 soluble subunit beta 1)
- ATAD1 (ATPase family AAA domain containing 1)
- PAICS (phosphoribosylaminoimidazole carboxylase and phosphoribosylaminoimidazolesuccinocarboxamide synthase)
- RRM1 (ribonucleotide reductase catalytic subunit M1)
- ADSS2 (adenylosuccinate synthase 2)
- ITPA (inosine triphosphatase)
- IMPDH1 (inosine monophosphate dehydrogenase 1)
- ENTPD8 (ectonucleoside triphosphate diphosphohydrolase 8)
- ENTPD5 (ectonucleoside triphosphate diphosphohydrolase 5)
- GART (phosphoribosylglycinamide formyltransferase, phosphoribosylglycinamide synthetase, phosphoribosylaminoimidazole synthetase)
- ADCY10 (adenylate cyclase 10)
- PDE4D (phosphodiesterase 4D)
- XDH (xanthine dehydrogenase)
- PFAS (phosphoribosylformylglycinamidine synthase)
- ADA (adenosine deaminase)
- GUK1 (guanylate kinase 1)
- RRM2 (ribonucleotide reductase regulatory subunit M2)
- PRPS1L1 (phosphoribosyl pyrophosphate synthetase 1 like 1)
- TXN (thioredoxin)
- NUDT5 (nudix hydrolase 5)
- PPAT (phosphoribosyl pyrophosphate amidotransferase)
- PNP (purine nucleoside phosphorylase)
